Organism: Homo sapiens
Source: Harmonizome dataset GO Biological Process Annotations 2025
Set type: biological process
Association: gene-biological process associations from curated gene annotations
Measurement: association by literature curation

Genes (18):
CACNA1C SCN2B SCN5A HCN2 SCN4B KCNH2 SCN10A SCN3A SLC8A1 SCN1A HCN4 SCN3B CACNA1D SCN11A SCN1B YWHAH KCNJ2 ATP1A2

Set: membrane depolarization during action potential
The process in which membrane potential changes in the depolarizing direction from the negative resting potential towards the positive membrane potential that will be the peak of the action potential. (Gene Ontology, GO_0086010)
Link: http://amigo.geneontology.org/amigo/term/GO:0086010
